Organism: Homo sapiens
Source: ChEA3 tissue library, circulatory
Content: genes co-expressed with the factor in samples of this tissue

Co-expressed genes (300):
CD47, ZC3H8, USP8, ZNF397, BTBD9, HNRNPA1P54, FBXL18, YIPF4, SLC25A37, PPARA, HSPA4, DNASE1, CACNA1D, PARD6B, PDE11A, RNF168, PLCE1, RP11-44M6.3, LMOD3, RIPOR2, HEPACAM, TPH1, CLIP1, DPPA4, MSX1,
LRRK1, RAD54L2, SRSF6, RP11-667K14.8, LRAT, NDUFV3, RP4-569D19.5, SPG7, FAM169BP, KIN, SLC35E3, AC079753.4, CEBPZOS, RRP15, HHLA1, PSG2, CNOT6L, GDPGP1, ATXN3, UBE2W, MUC3A, PCDH15, AC008810.1, AL135745.1, SHISAL2A,
NEGR1, NAIP, PDZD8, GMFB, PCSK5, DLEU1, MTCO2P8, ARL10, S1PR2, MTATP6P20, FGD2, SLC13A5, KCNA2, CTD-2165H16.3, CR1, OPRM1, FAABTP, RPSAP48, FOXP1, PFN1P2, STRIP2, ZAN, POTEH, IGFN1, STAG2,
WFDC1, FLVCR1, INTS6, RP11-483E23.2, ADGRE2, DLGAP3, ZNF440, ZNF419, C15orf40, POLR2J3, RP11-191A15.4, IGLC1, PARP15, IGHV3-11, HLA-DQA1, IGKV1-16, IGKV1-6, AC073333.1, RPS6KA5, CYP4F8, FER1L5, C5AR2, MUC5AC, C4orf36, PDHA1P1,
ARGFXP2, ZC3H11D, IGLV1-40, ZNF774, IGHV3-7, NPM1P40, ACSM2B, RP11-420A21.1, NWD1, MGAT4EP, CFAP92, SLC71A3P, NCALD, NIBAN3, GON4L, RP11-648O15.1, CATSPER2, MTND4P14, HELB, CD38, KCNJ15, SPDYE16, ADAM6, AC109486.1, MC2R,
FAM184B, ADAM3B, JAK3, IGLV1-47, CACNA1F, L2HGDH, ABHD12B, RP11-308D16.2, ONECUT1, RP11-497H16.7, SLCO2B1, SHOX, ADCY2, RP11-536P16.3, METTL21A, AC009299.4, GOLGA6L22, NANOG, IGHD3-9, SRGAP3, ZNF431, SLC27A5, ZNF506, AC000111.5, CCDC200,
KLHL33, KLRD1, CABP1, SALL1P1, DMAC2L, SHANK1, CROCC2, PDE6A, CTD-2206N4.4, AC092580.2, KRABD5, AL023806.1, DAPP1, GABRP, B3GALT5, IGLV7-46, RP11-386I23.1, RASA4CP, ZNF383, SAG, NECTIN4-AS1, ANXA13, GSG1L, NEFMP1, SPDYE10,
BTBD7P1, RP11-812E19.9, SLC5A4P1, MUC4, CES3, ANKEF1, NEUROD2, FAM227A, USP49, C2CD3, CCDC30, GPR155, E2F5, RP11-673D15.7, KRTAP10-9, RFPL4AP3, FBXO27, AC115115.4, CH17-224D4.2, ARL17B, TRDV2, IGHA1, FTO, ZNF439, SLC22A8,
RP11-38O23.4, IKZF3, RP11-813B8.1, DOCK7, KIR3DX1, IGKV2-24, ZNF562, TTC7B, PCDHA4, AE000660.4, PLXDC1, MPV17L, GADL1, RP11-474L11.5, ZNF527, ZNF891, SLC25A16, UBE3D, SPIB, FCRL1, RP11-1023L17.1, RP11-226E21.4, CABP2, SCAND2P, SCGB3A2,
HSPE1P13, CTD-2007N20.1, TCEANC2, IGLL5, RP11-124L9.2, RP11-484L7.2, PHC3, SUZ12P1, MED28, SHISA9, Z95114.7, RNF24, IGKV2-29, KATNBL1P2, ASPA, RP11-153M7.3, IGLV3-19, GPR85, CCDC88B, GLB1L3, FAM221A, TRBV2, BMP2K, MZB1, TTC34,
IGHV3-13, RP11-797H7.6, AC069513.1, IGHV2-5, SLITRK2, SFXN2, AC079807.3, CSMD3, RP3-340H11.2, NDUFS5P1, AL136097.1, KIAA2012, NPL, FAM166AP9, CXCL14, RP11-561N12.8, RP3-425C14.7, UGT1A1, SLC30A2, CYB5R5, ZNF793, AC009060.1, OLA1P3, CATSPERG, CTD-3093B17.2,
ZNF101, RP11-252C24.2, TRBJ1-4, KYNU, IGHV4-61, AC006022.4, LRRTM2, AP3B2, CCDC125, NCKAP1L, RP11-1394O16.1, NPIPB4, RP11-386B1.1, NPAP1P6, KCNA7, GPR82, MTND4P1, BMP8B, SPDYE5, RP11-169L17.3, MMS22L, AC000095.12, ANKRD36BP2, RP11-646I6.3, RP11-698E18.1

Transcription factor: ZNF26 (zinc finger protein 26)
